# X-linked sideroblastic anemia 1

Organism: Homo sapiens
Source: GenCC gene-disease validity submissions

Genes (1):
- ALAS2 (5'-aminolevulinate synthase 2): strong (x-linked, Genomics England PanelApp); strong (x-linked, Labcorp Genetics (formerly Invitae)) PMID:20848343 PMID:21309041; supportive (x-linked, Orphanet) PMID:21309041; strong (x-linked, PanelApp Australia) PMID:7949148 PMID:10029606

Identifier: MONDO:0020721
